oral cavity carcinoma in situ
Caenorhabditis elegans, Alliance of Genome Resources disease annotations

An in situ carcinoma of the oral cavity that is located in the epithelium. It is the most common cause of leukoplakia and associated with the development of squamous cell carcinoma.

Identifier: DOID:0050610
Parent terms: is a head and neck carcinoma; is a mouth disease; is a oral cavity cancer; is a in situ carcinoma
Evidence codes: IEA electronic annotation

Associated genes (1):
- him-10 (Kinetochore protein Nuf2 homolog): marker via orthology, IEA based on NUF2 (Hsa)
